Compounds and their targets, Probes & Drugs
Organism: Homo sapiens

PD151103: HTR6 (biochemical pActivity 5.1)
CHLORPROMAZINE-N-OXIDE: HTR6 (biochemical pActivity 5.3); HTR7 (biochemical pActivity 5.3)
CLOZAPINE-N-OXIDE: HTR6 (biochemical pActivity 5.3); HTR7 (biochemical pActivity 5.3)
PD178549: HTR6 (biochemical pActivity 5.72)
PD218939: HTR6 (biochemical pActivity 5.74)
PD230603: HTR6 (biochemical pActivity 6.09; cellular pActivity 6.09)
PD229497: HTR6 (biochemical pActivity 6.14; cellular pActivity 6.14)
PD232776: HTR6 (biochemical pActivity 6.52; cellular pActivity 6.52)
PD019779: HTR6 (biochemical pActivity 6.81)
PD241580: HTR6 (biochemical pActivity 7.3); DRD2 (cellular pActivity 6.1); DRD3 (cellular pActivity 7.4)
LERGOTRILE: HTR6 (biochemical pActivity 7.44)
PD181881: HTR6 (biochemical pActivity 7.47)
PD181715: HTR6 (biochemical pActivity 7.92)
PD243047: HTR6 (biochemical pActivity 7.94)
PD181566: HTR6 (biochemical pActivity 8.0; cellular pActivity 8.0)
PF-5212377: HTR6 (biochemical pActivity 8.16)
PD179461: HTR6 (biochemical pActivity 8.16; cellular pActivity 8.52)
PD179667: HTR6 (biochemical pActivity 8.22; cellular pActivity 8.22)
PD181779: HTR6 (biochemical pActivity 8.48)
PD179666: HTR6 (biochemical pActivity 8.52; cellular pActivity 8.52)
AVN-211: HTR6 (biochemical pActivity 8.67; cellular pActivity 8.92)
PD181819: HTR6 (biochemical pActivity 8.74)
PD178873: HTR6 (biochemical pActivity 8.89)
PD179078: HTR6 (biochemical pActivity 9.0; cellular pActivity 9.5)
WAY-466: HTR6 (biochemical pActivity 9.2)
E-6837: HTR6 (biochemical pActivity 9.34; cellular pActivity 9.53)
PD233238: HTR6 (cellular pActivity 4.8); HRH1 (cellular pActivity 5.88)
PD181705: HTR6 (cellular pActivity 4.93)
PD228413: HTR6 (cellular pActivity 4.97); HRH1 (cellular pActivity 6.55)
PD230085: HTR6 (cellular pActivity 5.05); HRH1 (cellular pActivity 6.61)
PD181536: HTR6 (cellular pActivity 5.09)
PD232000: HTR6 (cellular pActivity 5.13); HRH1 (cellular pActivity 5.89)
PD232012: HTR6 (cellular pActivity 5.19); HRH1 (cellular pActivity 6.66)
PD182230: HTR6 (cellular pActivity 5.21)
PD229080: HTR6 (cellular pActivity 5.22); HRH1 (cellular pActivity 6.7)
PD217180: HTR6 (cellular pActivity 5.24)
PD227942: HTR6 (cellular pActivity 5.24); HRH1 (cellular pActivity 7.11)
PD181565: HTR6 (cellular pActivity 5.35)
PD181863: HTR6 (cellular pActivity 5.38)
PD226429: HTR6 (cellular pActivity 5.39); HRH1 (cellular pActivity 7.01)
